Organism: Homo sapiens
Source: Harmonizome dataset GO Biological Process Annotations 2023
Set type: biological process
Association: gene-biological process associations from curated gene annotations
Measurement: association by literature curation

Genes (13):
APP, BTBD9, DRD1, DRD2, DRD4, FOXA2, GDNF, NTF4, PAFAH1B1, PRKN, PUM1, SPTBN4, TSC1

Gene set: adult locomotory behavior
Locomotory behavior in a fully developed and mature organism. (Gene Ontology, GO_0008344)
Link: http://amigo.geneontology.org/amigo/term/GO_0008344
